Organism: Homo sapiens
Source: ChEA3 tissue library, adipose
Content: genes co-expressed with the factor in samples of this tissue

Co-expressed genes (300):
ERF, MRTFA, RELA, FBRS, UBALD1, PIP5K1C, AXIN1, ARHGDIA, SBNO2, CSNK1G2, ZNF598, MED25, SSBP4, CDC42EP1, MICALL2, CACTIN, MLLT1, WIZ, ZNF865, ZC3H3, STRN4, BCAR1, DOT1L, SH2B2, ZDHHC8,
RAI1, PTBP1, PRRC2A, CTDP1, SF3A2, BTBD2, EHD1, GNA11, TSC22D4, MIB2, TNFRSF1A, SCRIB, SLC75A1, U2AF2, SCAMP4, ARSA, SAMD4B, UPF1, IDUA, TRMT61A, CHERP, CLCN7, GAK, MIDN, TLNRD1,
SETD1A, SYDE1, RFX1, CAPN15, BCL3, INPPL1, C1orf159, MAP3K10, E4F1, RAVER1, MTA1, A4GALT, GATAD2A, PHRF1, IRF2BP1, TCF3, LZTS2, CBX4, NDOR1, ATXN2L, GNB2, ORAI1, CTBP1, RHBDF1, MAFK,
PIGQ, LRCH4, GMEB2, ZNF579, ATG4B, SRF, SCAF1, DMWD, ACTN4, RNH1, ZNF513, SERTAD1, INTS1, NR1H2, KHSRP, ATP13A1, TMEM184B, RALY, RUSC2, PPP1R18, ABHD17A, BRD1, ZNF628, FAAP100, CDC42EP2,
RAB11FIP3, DGCR2, ZBTB7A, ZC3H7B, LRFN4, CORO1B, MEN1, RBM42, BAHCC1, ARHGEF18, CRTC1, CIC, DHX34, CEP170B, CHMP1A, ZGPAT, METRNL, RFNG, MAFG, ATP13A2, RAB11B, OSBPL5, SHKBP1, CSK, MBD3,
REXO1, SLC38A10, ZNF768, TMEM259, RBCK1, ARHGAP39, JUND, LRP10, CUEDC1, MINK1, TELO2, DMPK, FZR1, FURIN, CABIN1, SIRT6, MAP1S, DVL1, LTBP3, TICAM1, RGS19, HGS, TOLLIP, ZNF512B, NSMF,
ELL, HSPB1, ATXN7L3, RABEP2, PPP6R1, BAG6, TYK2, ARFRP1, ARRDC1, MED26, PPP1R37, IER5L, SIX5, CENPB, PLXNB2, GLIS2, PAK4, DDA1, PPRC1, ZNF703, CSNK1D, MYPOP, SDF4, RP11-958N24.1, NECTIN2,
ARFGAP1, PCNX3, ABCA2, CSF1, RHOT2, AP2A2, NPDC1, GPR137, CPTP, IKBKG, WHRN, TMUB1, GRK2, LMF2, UBE2J2, EHBP1L1, GADD45B, FKRP, ZNF787, RANBP3, NLGN2, HDAC10, FAM43A, TRABD, ZYX,
RP4-583P15.15, RABL6, ARID5A, GAA, PKD1, SGSH, TGFB1I1, TMEM115, TMEM250, TRIM47, ASPSCR1, LMF1, LIME1, AP3D1, SLC12A4, KLC2, TNRC18, DNM2, GPAA1, TNK2, KDM4B, PLCB3, PITPNM2, GAS2L1, ZC3H18,
TM9SF1, PLXNA3, ZBTB17, HOMER3, ZFTRAF1, HNRNPA0, UNC93B1, AP5Z1, LEMD2, NELFA, LRRC8A, AKT1S1, PFKL, FLYWCH1, SELENOM, FBXL12, PLK3, EMD, RELB, SOCS1, ARHGAP23, MAPK8IP3, CPSF1, KLHL17, NFKB2,
EME2, HDAC5, ZBTB47, COL18A1, RBM10, IRAK1, SCYL1, YIPF2, TAF6, RAB3IL1, OGFR, AGAP3, MOSPD3, ZNF319, RP11-1212A22.1, SNAPC4, SH3GL1, ADAMTS7, DLG4, FZD8, ZNF668, CORO7, DAPK3, SRC, PPP5C,
PPP2R5B, INPP5E, CARM1, DPH1, ANKRD52, C11orf96, CARD9, PIAS4, MAP2K2, GRAMD1A, SCARF2, KLF16, MGRN1, PPDPF, PNKP, FAM234A, SMPD4, PLXND1, SEMA4C, ARF1, SLC39A13, INTS11, POFUT2, IER5, STK11

Transcription factor: RARA (retinoic acid receptor alpha)
